microRNA set: BDNF-AS
Species: Homo sapiens
Database: miEAA, miRTarBase mature

microRNAs (30):
- hsa-miR-4716-3p
- hsa-miR-205-3p
- hsa-miR-6733-5p
- hsa-miR-6825-5p
- hsa-miR-27b-3p
- hsa-miR-6887-5p
- hsa-miR-589-3p
- hsa-miR-6785-5p
- hsa-miR-4723-5p
- hsa-miR-6870-5p
- hsa-miR-625-5p
- hsa-miR-4784
- hsa-miR-149-3p
- hsa-miR-4519
- hsa-miR-3614-5p
- hsa-miR-513a-5p
- hsa-miR-5698
- hsa-miR-4728-5p
- hsa-miR-6739-5p
- hsa-miR-27a-3p
- hsa-miR-6795-5p
- hsa-miR-3942-3p
- hsa-miR-3153
- hsa-miR-4786-5p
- hsa-miR-3150b-3p
- hsa-miR-6500-3p
- hsa-miR-6883-5p
- hsa-miR-7111-5p
- hsa-miR-186-5p
- hsa-miR-6794-5p
